# familial erythrocytosis 6

Organism: Xenopus tropicalis
Source: Alliance of Genome Resources disease annotations
Evidence codes: IEA electronic annotation

A primary polycythemia characterized by high oxygen affinity hemoglobin and compensatory polycythemia that has material basis in heterozygous mutation in HBB on chromosome 11p15.4.

Associated genes (5):
- hbg2 (hemoglobin subunit gamma 2): implicated via orthology, IEA based on HBB (Hsa)
- hbe1 (hemoglobin subunit epsilon 1): implicated via orthology, IEA based on HBB (Hsa)
- LOC101735171 (hemoglobin subunit beta-2): implicated via orthology, IEA based on HBB (Hsa)
- hbe1.2 (hemoglobin subunit epsilon gene 2): implicated via orthology, IEA based on HBB (Hsa)
- XB5745823 (uncharacterized XB5745823): implicated via orthology, IEA based on HBB (Hsa)

Identifier: DOID:0111632
Synonyms: beta-globin type erythrocytosis; beta-globin type polycythemia; ECYT6; erythrocytosis 6
Parent terms: is a primary polycythemia
